Organism: Homo sapiens
Source: CellMarker 2.0
Tissue: Lung
Condition: normal

Marker genes (2):
- CLEC9A (C-type lectin domain containing 9A): experiment (PMID 31892341)
- XCR1 (X-C motif chemokine receptor 1): experiment (PMID 31892341)

Cell type: Conventional dendritic cell 1(cDC1), Lung
Papers: scRNA-seq assessment of the human lung, spleen, and esophagus tissue stability after cold preservation. Genome biology 2020 (PMID 31892341)
